Organism: Mus musculus
Source: MSigDB 2026.2.Mm, Mammalian Phenotype Ontology

Members (352):
Tmem150b, Tomm5, Tet2, Mmp9, Has1, Slc7a5, Arhgef5, Gigyf2, Gnai2, Bcar3, Man2b2, C3ar1, Adamts16, Abhd10, Selplg, Chrna5, Thbs1, Treh, Zfp474, Abcg1, Fzd1, Rasal3, Mir142, Il13, Tm7sf2,
Lbp, Cbl, Alg1, Impact, Cbfb, Kif5c, Chrna7, Stat1, Prkab2, Popdc1, Gadd45a, Il1rl1, Nherf1, Zfp35, Col17a1, Fgf2, Col4a3, Ccr3, Lrrk1, Map3k14, Lbr, Il4ra, Itgb2, C5ar2, Zc3hav1l,
Ahcy, Ltbp4, Tmem8b, Il5ra, Ncam2, Apof, Myb, Asah1, Mcpt8, Itgal, Foxn1, Ang, Selp, Il17b, Tmem219, Bnip1, Fbxo28, Prkdc, Mif, Tpcn2, Ramp1, Macroh2a1, Fkbp5, Got1, Zftraf1,
Otud6b, Gata1, Babam1, C1ql3, Sik3, Irag1, Nkg7, Arln, Hnrnpd, Brix1, Limd1, Mmd, Gfi1, Zfp595, Mir223, Lgals3, Bloc1s5, Rft1, Acta2, Kdm1a, Zswim1, Msn, Ube2j2, Git2, Hddc2,
Pycr2, Herc6, Lif, Chic1, Ash1l, Lyn, Morrbid, Nexmif, Agtrap, Ms4a4a, Pan2, Auh, Pla2g10, Lsm14a, Il33, 3425401B19Rik, Bok, Ccl11, Ctu2, Saxo1, Ptgdr2, Clcn1, Acvr2a, Tnfrsf1a, Boc,
Clcnkb, Fbxl18, Bhlhe41, Fcer1a, Hook3, Cdc42ep5, Atp7b, Ccr4, Zfp771, Rnase2a, Kiss1r, Elfn2, Dcaf15, Siglecf, Il1r1, Eddm3b, Cilk1, Fbxo36, Tmub2, Dlgap2, Il13ra1, Fbxo9, Fbxw2, Cimap1d, Hirip3,
Tbk1, Plaat5, Csf1r, Art1, Cimip2b, Kcnj9, Sh2b3, Ncoa5, Ntrk1, Inpp5d, Tyro3, Fbxw8, Fbxl19, Kcnj10, D030056L22Rik, Pias1, Cebpe, Acsm1, Ppp2r1b, Ifi44, Sirt1, Usp16, Ltb4r1, Eps8l2, Lepr,
Abcc5, Abcb1a, Trib1, Spata2, Dusp12, Pik3cg, Elmod1, Amelx, Fzd9, Spi1, Blnk, Opn3, Parp12, Zfp503, Csf3r, Senp1, Pebp1, Speg, Wfdc2, Mki67, Cpa3, Itch, Fech, Epg5, Stra6l,
Nlgn3, Cxcl13, Dnal1, Cst7, Cd74, Ube2b, Il4, Mpp1, Icam1, Cxcr2, Foxp3, Rnf168, Csf3, Spns3, Rel, Ric8b, Gp9, Apbb1ip, Cd34, Bean1, Bmal1, Cish, Rb1, Il17rb, Sgce,
Fancl, Dach2, Lcn12, Nfatc2ip, Ace, Rnf208, Adgb, Ccdc198, Rgs4, Clstn1, Lair1, Epx, Nos3, Clic5, Lama4, Chmp4c, Tor1b, Gcsh, Marchf8, Fas, Setx, Cldn9, Lyst, Spink2, Prg2,
Hectd1, Klhdc7b, Gprc5c, Kcnk13, Msmp, Rag1, Cd209b, Herc4, Adss2, Il21r, Nsg1, Herc1, Bach2, Zfp398, Pla2g5, Pfkfb2, Acer1, Riox2, Ablim3, Btg1, Tph2, Rnf19b, Otud6a, Kmt2e, Cd82,
Atp5mg, Kit, Fam229b, Fut4, Timd2, Abcb4, Cog6, Krt33b, C1qtnf4, Phldb2, Kras, Klk4, Mmgt2, Cyth2, Epsti1, Slc3a1, Il5, Cib2, Lat, Lpin3, Galnt1, Il25, Gcnt1, Smoc1, Enpp3,
Arid4a, Ep300, Ctse, Hhex, Lta, Alox15, Ikzf1, Pard3, C1qtnf7, Clock, Hapln3, Spred1, Smc5, Relb, Acan, Cd1d1, Pcdhb13, Tcim, Mecom, Socs1, Nos2, Rab19, Ldb3, Cd300a, Kcnip1,
Slc35c1, Rap1gap, Bcl6, Emc4, Gt(ROSA)26Sor, Ccr2, Hck, Itgb7, Gfi1b, Aars2, Gnao1, Csf2rb, Sharpin, Ube2u, Galr1, Rtraf, Mapkapk2, Nedd1, Plcl2, Npsr1, Tra2a, Tnip1, Hpse, Itgam, Bod1,
Wac, Plscr1

Gene list: MP_ABNORMAL_MYELOBLAST_MORPHOLOGY_DEVELOPMENT
any structural anomaly of the cells found in the bone marrow that give rise to the granulocyte line of blood cells
Exact source: MP:0002414
